GO term: positive regulation of protein localization to endoplasmic reticulum
Species: Sus scrofa
Database: Gene Ontology annotations
Description: Any process that activates or increases the frequency, rate or extent of protein localization to endoplasmic reticulum.
Identifier: GO:1905552
Synonyms: positive regulation of protein localisation in endoplasmic reticulum; positive regulation of protein localization in endoplasmic reticulum; positive regulation of protein localization in ER; up regulation of protein localisation in endoplasmic reticulum; up regulation of protein localization in endoplasmic reticulum; up regulation of protein localization in ER
Parent terms: is a positive regulation of protein localization; is a regulation of protein localization to endoplasmic reticulum
Regulates: positively regulates protein localization to endoplasmic reticulum
Aspect: biological process
Evidence codes: IEA electronic annotation

Genes annotated directly (2):
- DDRGK1 (DDRGK domain containing 1): involved in, IEA
- RTN4 (reticulon 4): involved in, IEA
